Transcription factor: Tirap (toll-interleukin 1 receptor (TIR) domain-containing adaptor protein)
Species: Mus musculus
Database: TransmiR v3, ChIP-seq

Level 1: binding at a predicted promoter (3):
- mmu-mir-101c
- mmu-mir-5119
- mmu-mir-6236
